# vitamin D receptor binding

Organism: Homo sapiens
Source: miEAA, miRPathDB GO Molecular function mature

microRNAs (6):
hsa-miR-205-5p, hsa-miR-27a-3p, hsa-miR-6508-5p, hsa-miR-7844-5p, hsa-miR-8067, hsa-miR-877-5p
